# cis-stilbene-oxide hydrolase activity

Organism: Homo sapiens
Source: Gene Ontology annotations
Aspect: molecular function
Evidence codes: IDA direct assay; IEA electronic annotation; TAS traceable author statement

Catalysis of the reaction: cis-stilbene oxide + H2O = (+)-(1R,2R)-1,2-diphenylethane-1,2-diol.

Genes annotated directly (1):
- EPHX1 (epoxide hydrolase 1): enables, IDA PMID:24958911; TAS; IEA

Identifier: GO:0033961
Parent terms: is a epoxide hydrolase activity
